3-hydroxyisobutyryl-CoA hydrolase activity
Arabidopsis thaliana, Gene Ontology annotations

Catalysis of the reaction: 3-hydroxy-2-methylpropanoyl-CoA + H2O = CoA + 3-hydroxy-2-methylpropanoate.

Identifier: GO:0003860
Parent terms: is a short-chain fatty acyl-CoA hydrolase activity
Aspect: molecular function
Evidence codes: IBA biological aspect of ancestor; IDA direct assay; IEA electronic annotation; IGI genetic interaction

Genes annotated directly (1):
- CHY1 (beta-hydroxyisobutyryl-CoA hydrolase 1): enables, IDA PMID:11404361; IGI with NCBI_gi:13636047 PMID:11404361; IEA; IBA

Genes annotated directly: enables, IEA; IBA (7):
- AT2G30660 (ATP-dependent caseinolytic (Clp) protease/crotonase family protein)
- AT1G06550 (ATP-dependent caseinolytic (Clp) protease/crotonase family protein)
- AT3G60510 (ATP-dependent caseinolytic (Clp) protease/crotonase family protein)
- AT4G31810 (ATP-dependent caseinolytic (Clp) protease/crotonase family protein)
- AT2G30650 (ATP-dependent caseinolytic (Clp) protease/crotonase family protein)
- AT3G24360 (ATP-dependent caseinolytic (Clp) protease/crotonase family protein)
- AT4G13360 (ATP-dependent caseinolytic (Clp) protease/crotonase family protein)
